GO term: D-glycero-D-manno-heptose 7-phosphate biosynthetic process
Species: Escherichia coli K-12
Database: Gene Ontology annotations
Description: The chemical reactions and pathways resulting in the formation of a D-glycero-D-manno-heptose 7-phosphate.
Identifier: GO:2001061
Synonyms: D-glycero-D-manno-heptose 7-phosphate biosynthesis
Parent terms: is a organophosphate biosynthetic process; is a carbohydrate derivative biosynthetic process; is a D-glycero-D-manno-heptose 7-phosphate metabolic process
Aspect: biological process
Evidence codes: IBA biological aspect of ancestor; IDA direct assay; IEA electronic annotation

Genes annotated directly (1):
- gmhA (D-sedoheptulose 7-phosphate isomerase): acts upstream of or within, IDA PMID:16632256 | involved in, IBA; IEA
